Relations of Homo sapiens CNTF in MSigDB transcription factor motif sets, through Pathway Commons

CNTF has its expression controlled by ATF2; ESR1; ESRRA; ETS2; FOXO3; FOXO4; GATA1; GATA3; GATA4; HLF; HNF1A; HSF1; HSF2; IRF1; JUN; LEF1; MEF2A; MYB; NFE2L1; NFIL3; NR1H4; NR3C1; PAX4; POU2F1; RORA.
CNTF has its expression controlled by SF1; SOX9; SREBF1; SRF; TCF4.